Set: GTEx AdiposeTissue 20-29 vs 30-39
Species: Homo sapiens
Database: Enrichr library GTEx Aging Signatures 2021
Set type: genes differentially expressed between older and younger samples
Resource: https://gtexportal.org/

Up-regulated or higher (250):
FAM106A, GLYAT, SPX, CYP1A1, DUX4L37, GBP7, LOC101929130, AMPD1, STRIT1, JSRP1, KPLCE, LINC01907, TM4SF19-AS1, PLA2G7, KCNMA1-AS1, PANTR1, LOC100129434, COMP, FAM177B, GALNTL6, RSAD2, NUGGC, HLA-DQA1, CHIT1, DCSTAMP,
LINC02227, ANGPTL3, CCDC42, HTR7, AKR1B15, MMP7, CASP12, DNMBP-AS1, ESRG, UTY, TBX21, APOC2, AMD1P1, LINC03122, CHRNA1, ACY3, CNTNAP4, CIROZ, DCAF12L2, WNT10A, LOC751837, RBBP8P1, TNNI1, OMD, TIFAB,
SHOX2, SCIN, JCHAIN, GIRGL, LINC01894, ROBO2, NPY1R, LHCGR, LOC100505851, INSM1, STARD6, LINC02511, TOGARAM2, LINC01013, AICDA, LINC02538, TMEM14EP, SUPT20HL1, ACTA2-AS1, PYHIN1, ZNF534, CABCOCO1, FAM187B2P, SPMIP8, CCN5,
MAS1L, IFNLR1, HOXC-AS1, LOC100422497, KLK4, GDF10, LINC01124, CD1E, FSD1, LINC01285, LINC00993, MACC1, LOC100507477, MS4A14, LINC01291, CALHM4, LOC100421173, TREM2, DUXAP8, KCNJ5-AS1, PGAM1P5, CYMP-AS1, HLA-DQA2, ZDHHC20P1, LRRTM2,
ABCB5, ABCG2, MTND5P25, CYP4F60P, TAC3, LINC02139, SULT1C2, SLAMF7, CALCR, MAGEB17, C1QTNF7-AS1, DACH2, P2RX6, LINC01374, HMGA2-AS1, LINC01736, C1orf87, CD1C, SPATA12, STAP1, HRCT1, POU3F3, LGI1, SLC25A48, KIR3DL1,
SLC22A16, FILNC1, MYH2, MMP27, CFAP61, SIM1, LINC01505, LINC02790, CCL16, PRKG2, EN1, DOCK4-AS1, CYP4A11, PCDHA5, ELAVL2, SAMD13, MASP1, BRINP1, GABRA4, OTOA, COL22A1, DDX3Y, LINC01915, PAX3, SLC52A1,
RNU4-2, ASIP, PNLIPRP3, NUPR2, DLEU7, P2RY10, PPDPFL, LY86-AS1, RANBP3L, SMARCE1P5, FAM180B, TREML1, KIR2DS4, SLC6A15, MYO1A, USP32P2, L1TD1, LOC101927964, FGF20, CD52, TM4SF19, SEMA3E, FMO6P, AKNAD1, TMC2,
KCNJ1, LINC02930, GXYLT1P5, XCL1, LINC02608, KRTAP13-4, TSC22D1-AS1, MTND4P23, SLC7A14, LMO7-AS1, HLA-DRB5, KLRF1, RPS17P1, LY9, NPIPB15, LINC02345, LINC00310, GALNT8, LOC339260, TRAT1, C1QTNF9, MATK, CFAP97D1, TAS2R13, PDZPH1P,
CRTAM, SPP1, FHAD1-AS1, POU2AF2, NPM1P25, PLGLB1, KCNH6, LINC00645, HKDC1, HRK, MS4A2, RTL3, LOC149935, ALOX15B, CXCL10, GPR12, LOC283194, FOXO6-AS1, RFX6, HLA-DQB1-AS1, POU2AF3, TMSB4Y, CD70, EMX2, SMIM43,
CD1B, LINC01010, EPHX4, DNAJC5B, HSD17B13, TTR, MIR3142HG, ATP6V0D2, CLEC4OP, NPIPA5, SP5, ZIM2, DNASE2B, ACP5, FCGBP, ACTG1P25, RNF128, KCNJ6, LOC100131939, TRIM50, LDLRAD4-AS1, SCMH1-DT, KIAA0087, PNMT, CSMD1

Down-regulated or lower (250):
MDFI, CHAC1, HSPA8P1, MT1JP, TAC1, CYP1A2, NDRG4, ADORA1, ALDH1L1, STOX1, VAV3-AS1, PITX3, ROS1, GCM1, RDH10-AS1, ASTN1, PRL, MT1B, ECHDC3, CPA4, C11orf86, SCD, C20orf141, GTF2A1L, VEPH1,
MOCOS, THBS1, FOXD4L4, CXCL5, AREG, GJA3, MEST, CISH, C3orf52, ACSL1, NTS, MOGAT1, TCERG1L, SOCS3-DT, ALK, LNCSRLR, MOGAT2, ULBP1, RPL18AP4, CSF3, S100A9, RN7SL124P, CD177, NTSR2, LOC102723996,
ABCC11, CXCL1, LINC02554, TUBB2B, FJX1, OTC, ADRB3, ECEL1, LINC01198, ADAMTS9, LINC02360, ELOVL6, MC5R, MT1A, KRT79, PROK2, LEFTY2, GPR3, GPR37, MRAP, LOC101927972, HPDL, SLED1, FHOD3, WT1,
LNCOG, MUC7, KCNU1, LINC01060, CRNN, GSTM1, LINC01612, PRM2, ANKRD20A8P, PNPLA3, GNAT1, SERPINB2, DGAT2, LINC01586, SLC25A22, GABRD, SLC27A2, TTC36, GGCT, PGM3, FABP6, SLC34A2, RN7SL192P, ISL1, CHIAP2,
PLOD2, KRT8P45, PRR18, G0S2, ASS1P3, DNAH9, CALCA, DIRAS1, ELOVL3, NPC1L1, OR7E155P, SACK1G, SCEL, UICLM, LINC01993, TUBB2A, BPIFB2, TUBB4B, CA3, ZFP57, ABCC13, KRT6A, EPHB2, NSDHL, SSMEM1,
LPIN1, CLDN2, SYNDIG1, MT1M, RN7SL775P, LAMB3, ZNF295-AS1, LRRC9, SLC39A14, CEACAM5, PRM1, PAX8, KRT18P28, WT1-AS, PCDHA13, IL11, KCNK9, CITED1, TBR1, HCN4, HAS1, CYP3A5, NKD2, HIF1A-AS1, RGS4,
PCK1, EGR3, SIK1, SLC7A10, ANKRD53, GPAT3, NEFM, AKAP14, S100A12, VSTM1, CYP4F32P, COL6A6, LINC00676, HP, REG3A, RDH10, PSAT1, LOC105372990, APOL4, PTX3, S100A8, BTBD17, IGF1, HAS2, CHIA,
NXPH4, CSPG5, TUBA1C, TNFRSF12A, KRT16, FBLL1, GLUL, TUBB6, SERPINB10, GP2, TLX1, LRRN4, NWD2, LOC100289206, CYP4F35P, PI3, LRG1, FGFRL1, FOSL1, SCIRT, PIM1, TRIM55, RHOT1P1, ILDR2, MT2A,
ZFP42, SCGN, TMEM239, ESRP2, DUSP4, LIPG, SHISAL2B, SRCIN1, FNDC4, NRCAM, PI15, ADGRG2, ADAMTS14, PGM1, IGLON5, MT1H, MT1G, GSTT3P, SULT4A1, TUBB2BP1, AMN, ADH4, SLC38A8, CILP2, CFAP74,
NETO1, EPPIN, DLAT, FCN2, PPIF, PDZK1IP1, ANGPTL4, KLHDC7A, LPO, MIR924HG, CPA2, AK4, MUC16, ADAMTS9-AS1, SERPIND1, FASN, DAW1, SCN1A, UCP1, TCF24, VEGFA, ASPG, SLC2A5, NPTX1, GPR50
